Organism: Homo sapiens
Source: Enrichr library Elsevier Pathway Collection
Set type: genes taking part in a curated pathway
Resource: http://www.transgene.ru/disease-pathways/

Genes (36):
AXIN1, BGLAP, BMP2, BMPR1A, BMPR2, CREB1, CTNNB1, DVL1, E2F1, FRAT1, GNAS, GSK3B, IBSP, LRP5, LRP6, MAP2K3, MAP2K6, MAP3K7, MAPK14, MYC, PTH, PTH1R, RUNX2, SMAD1, SMAD2,
SMAD3, SMAD4, SMAD5, SMAD9, SP7, TGFB2, TGFBR1, TGFBR2, TNFRSF11B, TNFSF11, WNT3A

Gene set: Hyperparathyroidism, Secondary Effect
